microRNA set: negative regulation of IRE1-mediated unfolded protein response (GO:1903895)
Species: Homo sapiens
Database: miEAA, GO Annotations indirect mature

microRNAs (168):
hsa-miR-103a-3p hsa-miR-106a-5p hsa-miR-106b-5p hsa-miR-1180-5p hsa-miR-1185-5p hsa-miR-122b-5p hsa-miR-1251-5p hsa-miR-1264 hsa-miR-1266-5p hsa-miR-1290 hsa-miR-1293 hsa-miR-155-5p hsa-miR-16-5p hsa-miR-17-5p hsa-miR-186-5p hsa-miR-192-5p hsa-miR-193a-3p hsa-miR-193b-3p hsa-miR-199a-5p hsa-miR-200b-3p hsa-miR-200c-3p hsa-miR-203a-3p hsa-miR-203b-3p hsa-miR-2053 hsa-miR-20a-5p
hsa-miR-20b-5p hsa-miR-215-5p hsa-miR-216b-5p hsa-miR-25-3p hsa-miR-298 hsa-miR-29b-1-5p hsa-miR-29c-3p hsa-miR-3064-5p hsa-miR-30a-5p hsa-miR-3121-3p hsa-miR-3127-3p hsa-miR-3130-5p hsa-miR-3133 hsa-miR-3148 hsa-miR-3159 hsa-miR-3167 hsa-miR-3184-3p hsa-miR-3190-3p hsa-miR-32-5p hsa-miR-320a-3p hsa-miR-323a-5p hsa-miR-325 hsa-miR-335-3p hsa-miR-335-5p hsa-miR-34a-5p
hsa-miR-3529-5p hsa-miR-3606-5p hsa-miR-363-3p hsa-miR-3652 hsa-miR-3660 hsa-miR-3664-3p hsa-miR-367-3p hsa-miR-3675-3p hsa-miR-3679-5p hsa-miR-3713 hsa-miR-374c-5p hsa-miR-379-5p hsa-miR-382-5p hsa-miR-384 hsa-miR-3923 hsa-miR-3935 hsa-miR-410-3p hsa-miR-411-5p hsa-miR-4256 hsa-miR-429 hsa-miR-4430 hsa-miR-4451 hsa-miR-4482-5p hsa-miR-4483 hsa-miR-4491
hsa-miR-4505 hsa-miR-4518 hsa-miR-4526 hsa-miR-4635 hsa-miR-4650-3p hsa-miR-4657 hsa-miR-4680-5p hsa-miR-4712-3p hsa-miR-4729 hsa-miR-4744 hsa-miR-4762-3p hsa-miR-4768-5p hsa-miR-4773 hsa-miR-4777-5p hsa-miR-4802-5p hsa-miR-493-5p hsa-miR-495-3p hsa-miR-495-5p hsa-miR-5004-3p hsa-miR-5007-3p hsa-miR-505-3p hsa-miR-517-5p hsa-miR-519a-3p hsa-miR-519b-3p hsa-miR-519c-3p
hsa-miR-519d-3p hsa-miR-520d-5p hsa-miR-524-5p hsa-miR-526b-3p hsa-miR-539-5p hsa-miR-544a hsa-miR-545-3p hsa-miR-548ae-3p hsa-miR-548ah-3p hsa-miR-548aj-3p hsa-miR-548am-3p hsa-miR-548aq-3p hsa-miR-548az-5p hsa-miR-548c-3p hsa-miR-548j-3p hsa-miR-548t-5p hsa-miR-548x-3p hsa-miR-5579-5p hsa-miR-5582-3p hsa-miR-5587-5p hsa-miR-5589-3p hsa-miR-5688 hsa-miR-5696 hsa-miR-570-3p hsa-miR-577
hsa-miR-5787 hsa-miR-579-3p hsa-miR-584-5p hsa-miR-597-5p hsa-miR-6077 hsa-miR-6124 hsa-miR-627-3p hsa-miR-6504-5p hsa-miR-6514-5p hsa-miR-655-3p hsa-miR-664b-3p hsa-miR-665 hsa-miR-668-3p hsa-miR-6719-3p hsa-miR-6730-3p hsa-miR-6756-3p hsa-miR-6758-5p hsa-miR-6801-5p hsa-miR-6823-5p hsa-miR-6832-3p hsa-miR-6833-3p hsa-miR-6833-5p hsa-miR-6842-3p hsa-miR-6845-3p hsa-miR-6856-5p
hsa-miR-6873-3p hsa-miR-7114-3p hsa-miR-7151-5p hsa-miR-7158-3p hsa-miR-744-3p hsa-miR-7844-5p hsa-miR-8066 hsa-miR-8076 hsa-miR-8084 hsa-miR-876-5p hsa-miR-877-5p hsa-miR-892b hsa-miR-921 hsa-miR-92a-3p hsa-miR-92b-3p hsa-miR-93-3p hsa-miR-93-5p hsa-miR-98-5p
